Organism: Homo sapiens
Source: Enrichr library Rummagene signatures
Set type: gene sets mined from supplementary tables of open-access papers
Resource: https://rummagene.com/

Labelled up (87):
- ALPK1 (alpha kinase 1)
- APOL1 (apolipoprotein L1)
- APOL2 (apolipoprotein L2)
- APOL3 (apolipoprotein L3)
- APOL4 (apolipoprotein L4)
- APOL6 (apolipoprotein L6)
- C1S (complement C1s)
- CACHD1 (cache domain containing 1)
- CASP1 (caspase 1)
- CASP7 (caspase 7)
- CASP8 (caspase 8)
- CD248 (CD248 molecule)
- CD47 (CD47 molecule)
- CH25H (cholesterol 25-hydroxylase)
- CIITA (class II major histocompatibility complex transactivator)
- CXCL10 (C-X-C motif chemokine ligand 10)
- CXCL9 (C-X-C motif chemokine ligand 9)
- CYP1B1 (cytochrome P450 family 1 subfamily B member 1)
- DTX3L (deltex E3 ubiquitin ligase 3L)
- EDNRA (endothelin receptor type A)
- EPSTI1 (epithelial stromal interaction 1)
- FAM117B (family with sequence similarity 117 member B)
- FAS (Fas cell surface death receptor)
- FBXO6 (F-box protein 6)
- GBP1 (guanylate binding protein 1)
- GBP2 (guanylate binding protein 2)
- GBP3 (guanylate binding protein 3)
- GLUL (glutamate-ammonia ligase)
- HERC6 (HECT and RLD domain containing E3 ubiquitin protein ligase family member 6)
- HSD17B2 (hydroxysteroid 17-beta dehydrogenase 2)
- HTR7 (5-hydroxytryptamine receptor 7)
- IFI35 (interferon induced protein 35)
- IFIH1 (interferon induced with helicase C domain 1)
- IFIT1 (interferon induced protein with tetratricopeptide repeats 1)
- IFIT1B (interferon induced protein with tetratricopeptide repeats 1B)
- IFIT2 (interferon induced protein with tetratricopeptide repeats 2)
- IFIT3 (interferon induced protein with tetratricopeptide repeats 3)
- IL15RA (interleukin 15 receptor subunit alpha)
- INPP1 (inositol polyphosphate-1-phosphatase)
- IRF1 (interferon regulatory factor 1)
- IRF2 (interferon regulatory factor 2)
- IRF9 (interferon regulatory factor 9)
- JDP2 (Jun dimerization protein 2)
- KCNJ2 (potassium inwardly rectifying channel subfamily J member 2)
- LAP3 (leucine aminopeptidase 3)
- MAP3K3 (mitogen-activated protein kinase kinase kinase 3)
- MCUB (mitochondrial calcium uniporter dominant negative subunit beta)
- MNDA (myeloid cell nuclear differentiation antigen)
- MOB3C (MOB kinase activator 3C)
- MSRB1 (methionine sulfoxide reductase B1)
- NLRC5 (NLR family CARD domain containing 5)
- NMI (N-myc and STAT interactor)
- OAS2 (2'-5'-oligoadenylate synthetase 2)
- PARP12 (poly(ADP-ribose) polymerase family member 12)
- PARP14 (poly(ADP-ribose) polymerase family member 14)
- PARP9 (poly(ADP-ribose) polymerase family member 9)
- PLA2G3 (phospholipase A2 group III)
- PLSCR1 (phospholipid scramblase 1)
- PSMB8 (proteasome 20S subunit beta 8)
- PSMB9 (proteasome 20S subunit beta 9)
- PSME2 (proteasome activator subunit 2)
- PSTPIP2 (proline-serine-threonine phosphatase interacting protein 2)
- PYHIN1 (pyrin and HIN domain family member 1)
- RAD50 (RAD50 double strand break repair protein)
- RAPH1 (Ras association (RalGDS/AF-6) and pleckstrin homology domains 1)
- RIGI (RNA sensor RIG-I)
- RNF19B (ring finger protein 19B)
- SECTM1 (secreted and transmembrane 1)
- SERPING1 (serpin family G member 1)
- SP100 (SP100 nuclear body protein)
- SP110 (SP110 nuclear body protein)
- STAT1 (signal transducer and activator of transcription 1)
- STAT2 (signal transducer and activator of transcription 2)
- STEAP4 (STEAP4 metalloreductase)
- TAP1 (transporter 1, ATP binding cassette subfamily B member)
- TAP2 (transporter 2, ATP binding cassette subfamily B member)
- TLDC2 (TBC/LysM-associated domain containing 2)
- TRIM14 (tripartite motif containing 14)
- TRIM21 (tripartite motif containing 21)
- TRIM25 (tripartite motif containing 25)
- TRIM26 (tripartite motif containing 26)
- TRIM56 (tripartite motif containing 56)
- TRIM69 (tripartite motif containing 69)
- UBE2L6 (ubiquitin conjugating enzyme E2 L6)
- WARS1 (tryptophanyl-tRNA synthetase 1)
- ZC3HAV1 (zinc finger CCCH-type containing, antiviral 1)
- ZNFX1 (zinc finger NFX1-type containing 1)

Gene list: PMC2481274-pone.0002737.s004.xls-IFNgamma up-reg-Gene Symbol
Study: PMC2481274
